Transcription factor: ZNF37A (zinc finger protein 37A)
Species: Homo sapiens
Database: ChEA3 tissue library, muscle
Content: genes co-expressed with the factor in samples of this tissue

Co-expressed genes (300):
CLN5, ZNF37BP, PGBD2, POU5F2, ADAM32, FBXO15, DDHD1, ZNF562, EFHC1, NOPCHAP1, FCRL5, ZNF780A, SPATA6L, TEX9, ERVW-1, ATXN3, ZNF480, TPH2, RPAP2, INTU, TIGD1, B4GALNT2, CFAP69, LCLAT1, CCDC30,
MTRFR, SFT2D2, NXNL2, GLB1L3, DELEC1, ZNF471, TRAPPC3L, C4BPB, RP11-646I6.3, CCDC144BP, ACSM2A, RP11-124L9.2, C12orf76, SRD5A1, ZNF493, CHP2, CCDC144A, IGFL4, ALPK1, CYB5R4, HELB, PDE6A, ZNF519, CCDC169, SLFN12L,
TMC2, HLA-DQA1, SERPINA10, FRK, KYNU, ZNF347, GALR1, CCDC122, TCAF2, SULT1C5P, ZDHHC15, NPAP1, ZNF224, SZT2, AL023806.1, CCDC125, RP11-536C10.3, CTD-2554C21.2, WHAMMP3, ZNF670-ZNF695, GOLGA2P5, ZNF470, IQCF3, RP11-749H20.3, CEP43,
KLRD1, FAM241A, FAM228B, HLA-L, OLA1P3, ZC3H11D, GSTO2, WHAMMP2, ADGRF1, SLC14A2, PUS7L, CA5B, ALG11, ZSCAN30, ATP9B, CCDC171, CYP46A1, SLC27A5, RP11-307A17.2, PLEKHD1, SPEF2, GOLGA2P11, IYD, CPN2, ACSBG1,
TBC1D32, CCDC148, ARHGAP15, APOL4, EFCAB3, FMO5, KIAA1328, WDPCP, FSIP2, NIBAN3, ODF2L, PATE4, MMS22L, FAM47E, RP11-455G16.1, AC008072.1, C2orf81, THUMPD1, TEX35, ZNF26, TTC34, UNC80, RAD51D, ITK, WTIP,
UTS2B, SSTR2, STK33, SPTLC3, TMEM236, MIPOL1, XRCC2, EFCAB6, CTD-2311M21.2, ADH4, RP11-226E21.4, HSD17B2, POTEC, GCSAML, CYP3A5, RP11-386I23.1, KIR3DX1, CLLU1, REL, KPNA5, FOXL2NB, PDE12, SCN1A, ANKLE1, RP11-74M13.4,
EPPIN, CYB5R5, INO80C, ASTN2, GVQW1, KLF8, SHC4, LRRK1, ANKRD36BP2, FAM221A, TESPA1, SUCLG2P4, RDH16, ANXA13, ZNF585B, SULT1B1, ABHD12B, RP11-169L17.3, PCDHA4, RP11-484L7.2, UGT1A1, CDKL5, B3GAT1, AP002962.1, SIGLEC8,
DYNAP, KIAA2012, C8orf34, PDZD9, TMEM212, ASB3, SMAD2, PRDM5, ADAMTSL3, NPFFR1, OPHN1, BLOC1S6, POU2AF1, FAM120C, REDIC1, AKR1B15, EYS, ZNF773, MAB21L3, SCD5, PRDM7, ZNF200, ZNF506, KCNV1, RP11-308D16.2,
OR7D2, ZNF788P, TPK1, NME7, RILPL2, CECR7, RP11-10O17.1, IKZF3, SCG3, SHPRH, ZNF426, ORC4, C12orf60, HYKK, CSMD3, EFCAB12, HTN1, TSPAN19, SHISA9, LRRC57, MTO1, XAF1, ZKSCAN3, POC1B, KIF6,
TMEM45A, HTRA4, ACSM2B, SLC22A25, CSPG4P12, XKR4, FBXO24, FGF13, PARP15, DPY19L2P2, OPRM1, ZNF621, TBC1D8B, NEGR1, FTO, GK5, SFXN2, CRYBB2P1, ZNF571, FAM227A, DNAH7, OR11A1, AP000705.8, RP11-44F14.1, RP11-47I22.4,
LECT2, RASEF, SLC35E3, RGSL1, ZNF717, ZNF793, FAM135B, RP11-153M7.3, RGR, MCF2L2, IRAK1BP1, LINC02898, TCTN1, ZNF891, ANKRD20A3P, TMEM106B, TPTE2P2, MAGI2, FAM111B, ATP10B, CFAP54, MOBP, PPP5D1P, CA5A, CHMP1B2P,
ZNF225, NAPG, KCNMB3, KMO, SCART1, CD226, SCIN, HTN3, MORC4, USP33, DCDC1, PLA2G4D, RP11-241F15.3, SLC35A3, ZNF445, AC073065.3, CYSLTR1, RBM28, PACRGL, CTCFL, ZNF527, ATP5MGL, NTRK3, ZNF812P, KLHL6
